Phenotype: Lymphadenopathy
Organism: Homo sapiens
Source: Human Phenotype Ontology gene annotations
Enlargement (swelling) of a lymph node.
Identifier: HP:0002716
Synonyms: Lymph node hyperplasia; Swollen lymph nodes
Parent terms: is a Abnormal lymph node morphology
Child terms with annotated genes: Follicular hyperplasia (16); Chronic noninfectious lymphadenopathy (9); Generalized lymphadenopathy (14); Cervical lymphadenopathy (14); Submandibular lymph node enlargement (1); Paratracheal lymphadenopathy (1); Hilar lymph node enlargement (1); Inguinal lymphadenopathy (6); Axillary lymphadenopathy (6); Mediastinal lymphadenopathy (36)

Genes with this phenotype in their diseases (236):
- ACP5: Spondyloenchondrodysplasia with immune dysregulation (OMIM:607944)
- ADA: Omenn syndrome (ORPHA:39041, very frequent)
- ADA2: deficiency of adenosine deaminase 2 (OMIM:615688, 4/9)
- ADAMTS3: Hennekam syndrome (ORPHA:2136, frequent)
- AICDA: hyper-IgM syndrome type 2 (OMIM:605258, 13/18)
- ALK: Neuroblastoma (ORPHA:635, frequent)
- ANKRD55: Rheumatoid factor-negative polyarticular juvenile idiopathic arthritis (ORPHA:85408, occasional)
- ARPC1B (actin related protein 2/3 complex subunit 1B): platelet abnormalities with eosinophilia and immune-mediated inflammatory disease (OMIM:617718)
- ASAH1: Farber disease (ORPHA:333, very rare)
- ASXL1: Aggressive systemic mastocytosis (ORPHA:98850, frequent); Systemic mastocytosis with associated hematologic neoplasm (ORPHA:98849, occasional)
- ATM: Mantle cell lymphoma (ORPHA:52416, very frequent)
- BANK1: Systemic lupus erythematosus (ORPHA:536, occasional)
- BAP1: Pleural mesothelioma (ORPHA:50251, occasional)
- BCL10: MALT lymphoma (ORPHA:52417, occasional)
- BCL2: Follicular lymphoma (ORPHA:545, very frequent)
- BCL6: Follicular lymphoma (ORPHA:545, very frequent)
- BCOR (BCL6 corepressor): Acute promyelocytic leukemia (ORPHA:520, occasional)
- BIRC3: MALT lymphoma (ORPHA:52417, occasional)
- BLK: Systemic lupus erythematosus (ORPHA:536, occasional)
- BRCA1: Familial pancreatic carcinoma (ORPHA:1333, frequent)
- BRCA2: Nephroblastoma (ORPHA:654, occasional); Familial pancreatic carcinoma (ORPHA:1333, frequent)
- BTNL2 (butyrophilin like 2): Sarcoidosis (ORPHA:797, occasional)
- C4A: Behçet disease (ORPHA:117, occasional); Systemic lupus erythematosus (ORPHA:536, occasional)
- C4B: Systemic lupus erythematosus (ORPHA:536, occasional)
- CALR: Primary myelofibrosis (ORPHA:824, occasional)
- CARD9: predisposition to invasive fungal disease due to CARD9 deficiency (OMIM:212050)
- CASP10: Autoimmune lymphoproliferative syndrome (ORPHA:3261, very frequent); autoimmune lymphoproliferative syndrome type 2A (OMIM:603909, 1/1)
- CASP8: autoimmune lymphoproliferative syndrome type 2B (OMIM:607271, 2/2)
- CBL: Aggressive systemic mastocytosis (ORPHA:98850, frequent)
- CCBE1 (collagen and calcium binding EGF domains 1): Hennekam syndrome (ORPHA:2136, frequent)
- CCND1: Mantle cell lymphoma (ORPHA:52416, very frequent); Multiple myeloma (ORPHA:29073, very rare)
- CCR1: Behçet disease (ORPHA:117, occasional)
- CD19: immunodeficiency, common variable, 2 (OMIM:240500)
- CD247: Rheumatoid factor-negative polyarticular juvenile idiopathic arthritis (ORPHA:85408, occasional)
- CD27: lymphoproliferative syndrome 2 (OMIM:615122, 10/19)
- CD28: Classic mycosis fungoides (ORPHA:2584, frequent); Sézary syndrome (ORPHA:3162, very frequent)
- CD70: severe combined immunodeficiency due to CD70 deficiency (OMIM:618261, 11/11)
- CDKN2A: Familial pancreatic carcinoma (ORPHA:1333, frequent)
- CHD7: Omenn syndrome (ORPHA:39041, very frequent)
- CLCN7: Autosomal recessive malignant osteopetrosis (ORPHA:667, very frequent)
- COL1A1: Dermatofibrosarcoma protuberans (ORPHA:31112, very rare)
- CR2: immunodeficiency, common variable, 2 (OMIM:240500); Systemic lupus erythematosus (ORPHA:536, occasional)
- CTLA4: Autoimmune lymphoproliferative syndrome due to CTLA4 haploinsuffiency (ORPHA:436159, frequent); autoimmune lymphoproliferative syndrome due to CTLA4 haploinsufficiency (OMIM:616100, 43/130); Classic mycosis fungoides (ORPHA:2584, frequent); 2 more
- CTNNBL1: immunodeficiency 99 with hypogammaglobulinemia and autoimmune cytopenias (OMIM:619846, 1/1)
- CTR9: Nephroblastoma (ORPHA:654, occasional)
- CYBA: granulomatous disease, chronic, autosomal recessive, cytochrome b-negative (OMIM:233690)
- CYBB (cytochrome b-245 beta chain): granulomatous disease, chronic, X-linked (OMIM:306400)
- CYBC1: granulomatous disease, chronic, autosomal recessive, 5 (OMIM:618935, 1/1)
- DCLRE1C: Omenn syndrome (OMIM:603554, 10/11); Omenn syndrome (ORPHA:39041, very frequent)
- DIS3L2: Nephroblastoma (ORPHA:654, occasional)
- DLEC1: Squamous cell carcinoma of the esophagus (ORPHA:99977, occasional)
- DNASE1: Systemic lupus erythematosus (ORPHA:536, occasional)
- DNASE1L3: Hypocomplementemic urticarial vasculitis (ORPHA:36412, occasional)
- EIF2AK4: Pulmonary capillary hemangiomatosis (ORPHA:199241, very frequent)
- ELANE: Cyclic neutropenia (ORPHA:2686, frequent)
- ERAP1: Behçet disease (ORPHA:117, occasional)
- ERBB2: Adenocarcinoma of the oesophagus and oesophagogastric junction (ORPHA:99976, occasional)
- ETS1: Systemic lupus erythematosus (ORPHA:536, occasional)
- EWSR1: Desmoplastic small round cell tumor (ORPHA:83469, very frequent)
- FAS (Fas cell surface death receptor): Autoimmune lymphoproliferative syndrome (ORPHA:3261, very frequent); Behçet disease (ORPHA:117, occasional)
- FASLG: Autoimmune lymphoproliferative syndrome (ORPHA:3261, very frequent)
- FAT4: Hennekam syndrome (ORPHA:2136, frequent)
- FCGR2B: Systemic lupus erythematosus (ORPHA:536, occasional)
- FCGR3B: Systemic lupus erythematosus (ORPHA:536, occasional)
- FCHO1: immunodeficiency 76 (OMIM:619164, 3/5)
- FIP1L1: Acute promyelocytic leukemia (ORPHA:520, occasional)
- FOXN1: T-cell immunodeficiency with thymic aplasia (ORPHA:83471, occasional)
- FOXP1: MALT lymphoma (ORPHA:52417, occasional)
- FOXP3: Immune dysregulation-polyendocrinopathy-enteropathy-X-linked syndrome (ORPHA:37042, very rare); immune dysregulation-polyendocrinopathy-enteropathy-X-linked syndrome (OMIM:304790, 12/88)
- GATA2: GATA2 deficiency spectrum (ORPHA:228423, occasional)
- GINS1: combined immunodeficiency due to GINS1 deficiency (OMIM:617827, 4/5)
- GPC3 (glypican 3): Nephroblastoma (ORPHA:654, occasional)
- H19: Nephroblastoma (ORPHA:654, occasional)
- HACE1 (HECT domain and ankyrin repeat containing E3 ubiquitin protein ligase 1): Neuroblastoma (ORPHA:635, frequent)
- HLA-B: Behçet disease (ORPHA:117, occasional)
- HLA-DRB1: Systemic-onset juvenile idiopathic arthritis (ORPHA:85414, frequent); Follicular lymphoma (ORPHA:545, very frequent); Systemic lupus erythematosus (ORPHA:536, occasional); 1 more
- HMOX1: heme oxygenase 1 deficiency (OMIM:614034, 1/1)
- ICOS: immunodeficiency, common variable, 2 (OMIM:240500); immunodeficiency, common variable, 1 (OMIM:607594)
- IFNGR1: Behçet disease (ORPHA:117, occasional); immunodeficiency 27A (OMIM:209950)
- IGH: Mantle cell lymphoma (ORPHA:52416, very frequent); MALT lymphoma (ORPHA:52417, occasional); Follicular lymphoma (ORPHA:545, very frequent)
- IGHG1: Systemic lupus erythematosus (ORPHA:536, occasional)
- IKZF2 (IKAROS family zinc finger 2): immunodysregulation with variable immunodeficiency and autoimmunity (OMIM:621233, 1/1)
- IL10: Behçet disease (ORPHA:117, occasional); Systemic lupus erythematosus (ORPHA:536, occasional)
- IL12A: Behçet disease (ORPHA:117, occasional)
- IL12A-AS1: Behçet disease (ORPHA:117, occasional)
- IL23R: Behçet disease (ORPHA:117, occasional)
- IL2RA: Rheumatoid factor-negative polyarticular juvenile idiopathic arthritis (ORPHA:85408, occasional); immunodeficiency due to CD25 deficiency (OMIM:606367, 1/1)
- IL2RB (interleukin 2 receptor subunit beta): Rheumatoid factor-negative polyarticular juvenile idiopathic arthritis (ORPHA:85408, occasional); immunodeficiency 63 with lymphoproliferation and autoimmunity (OMIM:618495)
- IL2RG: Omenn syndrome (ORPHA:39041, very frequent)
- IL6: Systemic-onset juvenile idiopathic arthritis (ORPHA:85414, frequent)
- IL6ST: immunodeficiency 94 with autoinflammation and dysmorphic facies (OMIM:619750, 1/1)
- IL7R: T-B+NK+ severe combined immunodeficiency due to IL-7Ralpha deficiency (ORPHA:169154, occasional); Omenn syndrome (ORPHA:39041, very frequent); immunodeficiency 104 (OMIM:608971)
- IRAK1: Pediatric systemic lupus erythematosus (ORPHA:93552, frequent); Systemic lupus erythematosus (ORPHA:536, occasional)
- IRF2BP2: Acute promyelocytic leukemia (ORPHA:520, occasional)
- IRF4: immunodeficiency 131 (OMIM:621097, 1/6)
- IRF5: Systemic lupus erythematosus (ORPHA:536, occasional)
- IRF8: Mendelian susceptibility to mycobacterial diseases due to partial IRF8 deficiency (OMIM:614893, 2/2); Mendelian susceptibility to mycobacterial diseases due to partial IRF8 deficiency (ORPHA:319600, very frequent)
- ISG15: Mendelian susceptibility to mycobacterial diseases due to complete ISG15 deficiency (OMIM:616126, 2/3)
- ITGAM: Systemic lupus erythematosus (ORPHA:536, occasional)
- ITK: lymphoproliferative syndrome 1 (OMIM:613011, 4/4)
- ITPR3: immunodeficiency 133 (OMIM:621254, 1/1)
- JAK2: Primary myelofibrosis (ORPHA:824, occasional)
- JAZF1: Systemic lupus erythematosus (ORPHA:536, occasional)
- KIAA0319L: Systemic lupus erythematosus (ORPHA:536, occasional)
- KIT: Systemic mastocytosis with associated hematologic neoplasm (ORPHA:98849, occasional); Cutaneous mastocytoma (ORPHA:79455)
- KLRC4: Behçet disease (ORPHA:117, occasional)
- KRAS: Familial pancreatic carcinoma (ORPHA:1333, frequent)
- LACC1: Systemic-onset juvenile idiopathic arthritis (ORPHA:85414, frequent)
- LAT: severe combined immunodeficiency due to LAT deficiency (OMIM:617514, 3/3)
- LCAT: Fish-eye disease (ORPHA:79292, occasional)
- LIG4: LIG4 syndrome (ORPHA:99812, occasional)
- LIN28B: Neuroblastoma (ORPHA:635, frequent)
- LMO1: Neuroblastoma (ORPHA:635, frequent)
- LRBA: combined immunodeficiency due to LRBA deficiency (OMIM:614700, 1/5)
- LYST: Chédiak-Higashi syndrome (ORPHA:167, occasional); Chediak-Higashi syndrome (OMIM:214500)
- MAGT1: X-linked immunodeficiency with magnesium defect, Epstein-Barr virus infection and neoplasia (OMIM:300853, 1/1)
- MALT1: MALT lymphoma (ORPHA:52417, occasional)
- MAP2K1: Langerhans cell histiocytosis (ORPHA:389, frequent)
- MCM4: primary immunodeficiency with natural-killer cell deficiency and adrenal insufficiency (OMIM:609981)
- MCTS1: immunodeficiency 118 (OMIM:301115, 1/1)
- MECP2: Systemic lupus erythematosus (ORPHA:536, occasional)
- MEFV: Familial Mediterranean fever (ORPHA:342, occasional); Behçet disease (ORPHA:117, occasional)
- MIF: Systemic-onset juvenile idiopathic arthritis (ORPHA:85414, frequent)
- MPL: Primary myelofibrosis (ORPHA:824, occasional)
- MVK: hyperimmunoglobulinemia D with periodic fever (OMIM:260920, 82/100); mevalonic aciduria (OMIM:610377, 2/3); Hyperimmunoglobulinemia D with periodic fever (ORPHA:343, very frequent)
- MYCN: Neuroblastoma (ORPHA:635, frequent)
- MYD88: Waldenström macroglobulinemia (ORPHA:33226, occasional)
- NABP1: Acute promyelocytic leukemia (ORPHA:520, occasional)
- NBN: Nijmegen breakage syndrome (OMIM:251260, 1/1)
- NCF1 (neutrophil cytosolic factor 1): granulomatous disease, chronic, autosomal recessive, cytochrome b-positive, type 1 (OMIM:233700)
- NCF2: granulomatous disease, chronic, autosomal recessive, cytochrome b-positive, type 2 (OMIM:233710)
- NCKAP1L: immunodeficiency 72 with autoinflammation (OMIM:618982, 5/5)
- NLRP12: familial cold autoinflammatory syndrome 2 (OMIM:611762, 3/6)
- NLRP3: autosomal dominant nonsyndromic deafness 34 (OMIM:617772); CINCA syndrome (OMIM:607115, 6/6); CINCA syndrome (ORPHA:1451, frequent)
- NOD2: Blau syndrome (ORPHA:90340, occasional)
- NPM1: Acute promyelocytic leukemia (ORPHA:520, occasional)
- NRAS: Langerhans cell histiocytosis (ORPHA:389, frequent)
- NUDCD3 (NudC domain containing 3): Omenn syndrome (ORPHA:39041, very frequent)
- NUMA1: Acute promyelocytic leukemia (ORPHA:520, occasional)
- OSTM1: Autosomal recessive malignant osteopetrosis (ORPHA:667, very frequent)
- OTULIN: autoinflammation, panniculitis, and dermatosis syndrome, autosomal recessive (OMIM:617099, 2/3)
- PALB2: Familial pancreatic carcinoma (ORPHA:1333, frequent)
- PALLD: Familial pancreatic carcinoma (ORPHA:1333, frequent)
- PDCD1: Systemic lupus erythematosus (ORPHA:536, occasional)
- PDGFB: Dermatofibrosarcoma protuberans (ORPHA:31112, very rare)
- PHOX2B: Neuroblastoma (ORPHA:635, frequent)
- PIK3CD: immunodeficiency 14 (OMIM:615513, 5/7); Activated PI3K-delta syndrome 1 (ORPHA:693661, frequent)
- PIK3R1: Activated PI3K-delta syndrome 2 (ORPHA:693681, frequent)
- PLD4: Systemic Lupus Erythematosus 18 (OMIM:621369, 1/1)
- PML: Acute promyelocytic leukemia (ORPHA:520, occasional)
- POLD3: immunodeficiency 122 (OMIM:620869, 1/1)
- POMP: proteasome-associated autoinflammatory syndrome 2 (OMIM:618048)
- POU6F2: Nephroblastoma (ORPHA:654, occasional)
- PRF1: familial hemophagocytic lymphohistiocytosis 2 (OMIM:603553, 36/98); Familial hemophagocytic lymphohistiocytosis (ORPHA:540, frequent)
- PRKAR1A: Acute promyelocytic leukemia (ORPHA:520, occasional)
- PRKCD: autoimmune lymphoproliferative syndrome, type III caused by mutation in PRKCD (OMIM:615559, 1/1)
- PSMB10: Omenn syndrome (ORPHA:39041, very frequent)
- PSMB4: proteasome-associated autoinflammatory syndrome 3 (OMIM:617591)
- PSMB8: proteasome-associated autoinflammatory syndrome 1 (OMIM:256040, 7/9)
- PSMG2: proteasome-associated autoinflammatory syndrome 4 (OMIM:619183, 1/1)
- PSTPIP1: PAPA syndrome (ORPHA:69126, frequent)
- PTPN2: Rheumatoid factor-negative polyarticular juvenile idiopathic arthritis (ORPHA:85408, occasional)
- PTPN22: Rheumatoid factor-negative polyarticular juvenile idiopathic arthritis (ORPHA:85408, occasional); Systemic lupus erythematosus (ORPHA:536, occasional)
- PXK: Systemic lupus erythematosus (ORPHA:536, occasional)
- RAB27A: Griscelli syndrome type 2 (ORPHA:79477, frequent)
- RABL3: Familial pancreatic carcinoma (ORPHA:1333, frequent)
- RAG1: Omenn syndrome (OMIM:603554, 10/11); Omenn syndrome (ORPHA:39041, very frequent)
- RAG2: Omenn syndrome (OMIM:603554, 10/11); Omenn syndrome (ORPHA:39041, very frequent)
- RARA: Acute promyelocytic leukemia (ORPHA:520, occasional)
- RASGRP1: immunodeficiency 64 (OMIM:618534, 1/1)
- RBCK1: polyglucosan body myopathy 1 with or without immunodeficiency (OMIM:615895, 2/3)
- RC3H1: hemophagocytic lymphohistiocytosis, familial, 6 (OMIM:618998, 1/1)
- REST: Nephroblastoma (ORPHA:654, occasional)
- RIPK1: autoinflammation with episodic fever and lymphadenopathy (OMIM:618852, 11/12)
- RMRP: Omenn syndrome (ORPHA:39041, very frequent)
- RNF6 (ring finger protein 6): Squamous cell carcinoma of the esophagus (ORPHA:99977, occasional)
- RNU4ATAC: Roifman syndrome (ORPHA:353298, frequent); Roifman syndrome (OMIM:616651)
- RUNX1: Aggressive systemic mastocytosis (ORPHA:98850, frequent)
- SAT1: Pediatric systemic lupus erythematosus (ORPHA:93552, frequent)
- SDHA: Carney triad (ORPHA:139411, occasional)
- SDHB: Carney triad (ORPHA:139411, occasional)
- SDHC: Carney triad (ORPHA:139411, occasional)
- SH2D1A: X-linked lymphoproliferative disease due to SH2D1A deficiency (OMIM:308240)
- SHARPIN (SHANK associated RH domain interactor): autoinflammation with episodic fever and immune dysregulation (OMIM:620795, 2/2)
- SLC29A3: H syndrome (OMIM:602782, 12/12); H syndrome (ORPHA:168569, frequent)
- SMAD4: Familial pancreatic carcinoma (ORPHA:1333, frequent)
- SMPD1: Niemann-Pick disease type A (OMIM:257200)
- SNX10: Autosomal recessive malignant osteopetrosis (ORPHA:667, very frequent)
- SOCS1: autoinflammatory syndrome with immunodeficiency (OMIM:619375, 2/10)
- SPP1: Pediatric systemic lupus erythematosus (ORPHA:93552, frequent); Systemic lupus erythematosus (ORPHA:536, occasional)
- SRSF2: Aggressive systemic mastocytosis (ORPHA:98850, frequent); Systemic mastocytosis with associated hematologic neoplasm (ORPHA:98849, occasional)
- STAT1: autoimmune enteropathy and endocrinopathy - susceptibility to chronic infections syndrome (OMIM:614162, 2/5)
- STAT3: Acute promyelocytic leukemia (ORPHA:520, occasional)
- STAT4: Rheumatoid factor-negative polyarticular juvenile idiopathic arthritis (ORPHA:85408, occasional); Behçet disease (ORPHA:117, occasional); Pediatric systemic lupus erythematosus (ORPHA:93552, frequent); 1 more
- STAT5B (signal transducer and activator of transcription 5B): Acute promyelocytic leukemia (ORPHA:520, occasional)
- STIM1: combined immunodeficiency due to STIM1 deficiency (OMIM:612783, 2/3)
- STX11: familial hemophagocytic lymphohistiocytosis 4 (OMIM:603552, 8/13); Familial hemophagocytic lymphohistiocytosis (ORPHA:540, frequent)
- STXBP2 (syntaxin binding protein 2): Familial hemophagocytic lymphohistiocytosis (ORPHA:540, frequent); familial hemophagocytic lymphohistiocytosis 5 (OMIM:613101, 1/1)
- SYK (spleen associated tyrosine kinase): immunodeficiency 82 with systemic inflammation (OMIM:619381, 3/6)
- TBK1: autoinflammation with arthritis and vasculitis (OMIM:620880, 1/2)
- TBL1XR1: Acute promyelocytic leukemia (ORPHA:520, occasional)
- TCIRG1: Autosomal recessive malignant osteopetrosis (ORPHA:667, very frequent)
- TET2: Aggressive systemic mastocytosis (ORPHA:98850, frequent); Systemic mastocytosis with associated hematologic neoplasm (ORPHA:98849, occasional); Primary myelofibrosis (ORPHA:824, occasional); 1 more
- TGFBR2: Squamous cell carcinoma of the esophagus (ORPHA:99977, occasional)
- TLR4: Behçet disease (ORPHA:117, occasional)
- TLR7: Systemic lupus erythematosus (ORPHA:536, occasional)
- TLR8 (toll like receptor 8): immunodeficiency 98 with autoinflammation, X-linked (OMIM:301078, 2/6)
- TNFAIP3: Systemic lupus erythematosus (ORPHA:536, occasional)
- TNFRSF13B: immunodeficiency, common variable, 2 (OMIM:240500)
- TNFRSF13C: immunodeficiency, common variable, 2 (OMIM:240500)
- TNFRSF1A (TNF receptor superfamily member 1A): Tumor necrosis factor receptor 1 associated periodic syndrome (ORPHA:32960, frequent)
- TNFRSF1B: Classic mycosis fungoides (ORPHA:2584, frequent); Sézary syndrome (ORPHA:3162, very frequent)
- TNFSF11: Autosomal recessive malignant osteopetrosis (ORPHA:667, very frequent)
- TNFSF4: Systemic lupus erythematosus (ORPHA:536, occasional)
- TNIP1: Systemic lupus erythematosus (ORPHA:536, occasional)
- TP53: Familial pancreatic carcinoma (ORPHA:1333, frequent)
- TPP2: Autoimmune hemolytic anemia-autoimmune thrombocytopenia-primary immunodeficiency syndrome due to TPP2 deficiency (ORPHA:444463, very frequent); immunodeficiency 78 with autoimmunity and developmental delay (OMIM:619220, 2/2)
- TRAC (T cell receptor alpha constant): TCR-alpha-beta-positive T-cell deficiency (OMIM:615387, 2/2)
- TRAF3: immunodeficiency 132B (OMIM:621096, 2/2)
- TREX1: Systemic lupus erythematosus (ORPHA:536, occasional)
- TRIM28: Nephroblastoma (ORPHA:654, occasional)
- TRIP13: Nephroblastoma (ORPHA:654, occasional)
- TSC1: Lymphangioleiomyomatosis (ORPHA:538, frequent)
- TSC2: Lymphangioleiomyomatosis (ORPHA:538, frequent)
- UBAC2 (UBA domain containing 2): Behçet disease (ORPHA:117, occasional)
- UBE2L3: Systemic lupus erythematosus (ORPHA:536, occasional)
- UNC13D: Familial hemophagocytic lymphohistiocytosis (ORPHA:540, frequent)
- UNG: hyper-IgM syndrome type 5 (OMIM:608106, 3/3)
- WDR1: periodic fever, immunodeficiency, and thrombocytopenia syndrome (OMIM:150550, 2/6)
- WT1: Desmoplastic small round cell tumor (ORPHA:83469, very frequent); Nephroblastoma (ORPHA:654, occasional)
- WWOX: Squamous cell carcinoma of the esophagus (ORPHA:99977, occasional)
- XIAP: X-linked lymphoproliferative disease due to SH2D1A deficiency (OMIM:308240)
- YARS1: neurologic, endocrine, and pancreatic disease, multisystem, infantile-onset 2 (OMIM:619418, 1/2)
- ZAP70: combined immunodeficiency due to ZAP70 deficiency (OMIM:269840, 1/1); Combined immunodeficiency due to ZAP70 deficiency (ORPHA:911, occasional)
- ZBTB16: Acute promyelocytic leukemia (ORPHA:520, occasional)
- ZNFX1 (zinc finger NFX1-type containing 1): immunodeficiency 91 and hyperinflammation (OMIM:619644, 2/4)

Genes in whose patients this phenotype was looked for and not seen (5):
- AK2 : reticular dysgenesis (OMIM:267500, 0/1)
- FLT3LG (fms related receptor tyrosine kinase 3 ligand): immunodeficiency 125 (OMIM:620926, 0/1)
- PDCD1 : autoimmune disease with susceptibility to mycobacterium tuberculosis (OMIM:621004, 0/1)
- PIK3CG : immunodeficiency 97 with autoinflammation (OMIM:619802, 0/1)
- RBBP7 (RB binding protein 7, chromatin remodeling factor): X-linked spermatogenic failure 9 (OMIM:301137, 0/2)

Further genes annotated to more specific terms (25):
- TERT (telomerase reverse transcriptase)
- FOXE1 (forkhead box E1)
- P4HA2 (prolyl 4-hydroxylase subunit alpha 2)
- STING1 (stimulator of interferon response cGAMP interactor 1)
- DEF6 (DEF6 guanine nucleotide exchange factor)
- PIK3CG (phosphatidylinositol-4,5-bisphosphate 3-kinase catalytic subunit gamma)
- MINPP1 (multiple inositol-polyphosphate phosphatase 1)
- AK2 (adenylate kinase 2)
- HABP2 (hyaluronan binding protein 2)
- IRF1 (interferon regulatory factor 1)
- PLCG1 (phospholipase C gamma 1)
- NFATC2 (nuclear factor of activated T cells 2)
- ATRX (ATRX chromatin remodeler)
- SDHD (succinate dehydrogenase complex subunit D)
- TNFRSF9 (TNF receptor superfamily member 9)
- AGR2 (anterior gradient 2, protein disulphide isomerase family member)
- HLA-DPB1 (major histocompatibility complex, class II, DP beta 1)
- ABCA1 (ATP binding cassette subfamily A member 1)
- CD4 (CD4 molecule)
- SH3BP2 (SH3 domain binding protein 2)
- RAC2 (Rac family small GTPase 2)
- RNF168 (ring finger protein 168)
- IFIH1 (interferon induced with helicase C domain 1)
- NCF4 (neutrophil cytosolic factor 4)
- PTCRA (pre T cell antigen receptor alpha)
